Organism: Homo sapiens
Source: miEAA, miRTarBase mature

microRNAs (5):
hsa-miR-93-5p, hsa-miR-503-5p, hsa-miR-340-5p, hsa-miR-93-3p, hsa-miR-335-5p

microRNA set: CCNG2
